Betamethasone
Homo sapiens, Harmonizome dataset CTD Gene-Chemical Interactions

A glucocorticoid that has formula C22H29FO5. (Chemical Entities of Biological Interest Ontology, CHEBI_3077)

Link: http://ctdbase.org/detail.go?type=chem&acc=D001623
Set type: chemical
Association: gene-chemical associations by manual literature curation
Measurement: association by literature curation

Genes (8):
- NR3C2 (nuclear receptor subfamily 3 group C member 2)
- NR3C1 (nuclear receptor subfamily 3 group C member 1)
- CCL2 (C-C motif chemokine ligand 2)
- HSD11B2 (hydroxysteroid 11-beta dehydrogenase 2)
- CCL3 (C-C motif chemokine ligand 3)
- VEGFA (vascular endothelial growth factor A)
- HPGD (15-hydroxyprostaglandin dehydrogenase)
- CCL4 (C-C motif chemokine ligand 4)
